Organism: Homo sapiens
Source: Harmonizome dataset HMDB Metabolites of Enzymes
Set type: metabolite
Association: protein-metabolite associations by manual literature curation
Measurement: association by literature curation

Genes (34):
- APOA1 (apolipoprotein A1)
- APOA4 (apolipoprotein A4)
- APOA5 (apolipoprotein A5)
- APOB (apolipoprotein B)
- APOC3 (apolipoprotein C3)
- APOE (apolipoprotein E)
- CD36 (CD36 molecule (CD36 blood group))
- CEL (carboxyl ester lipase)
- CES1 (carboxylesterase 1)
- CETP (cholesteryl ester transfer protein)
- CPT1A (carnitine palmitoyltransferase 1A)
- CPT1B (carnitine palmitoyltransferase 1B)
- CPT2 (carnitine palmitoyltransferase 2)
- DGAT1 (diacylglycerol O-acyltransferase 1)
- DGAT2 (diacylglycerol O-acyltransferase 2)
- LIPA (lipase A, lysosomal acid type)
- LIPC (lipase C, hepatic type)
- LIPE (lipase E, hormone sensitive type)
- LIPF (lipase F, gastric type)
- LIPG (lipase G, endothelial type)
- LPL (lipoprotein lipase)
- MGLL (monoglyceride lipase)
- MOGAT1 (monoacylglycerol O-acyltransferase 1)
- MOGAT2 (monoacylglycerol O-acyltransferase 2)
- MOGAT3 (monoacylglycerol O-acyltransferase 3)
- MTTP (microsomal triglyceride transfer protein)
- P4HB (prolyl 4-hydroxylase subunit beta)
- PLB1 (phospholipase B1)
- PNLIP (pancreatic lipase)
- PNLIPRP1 (pancreatic lipase related protein 1)
- PNLIPRP2 (pancreatic lipase related protein 2 (gene/pseudogene))
- PNPLA3 (patatin like domain 3, 1-acylglycerol-3-phosphate O-acyltransferase)
- PNPLA4 (patatin like domain 4, phospholipase and triacylglycerol lipase)
- SLC27A1 (solute carrier family 27 member 1)

Gene set: TG(18:0/16:1(9Z)/20:2n6)
Link: http://www.hmdb.ca/metabolites/HMDB44898
